H3K4me1 heart mm9 (part 2 of 2)
Mus musculus, Enrichr library ENCODE Histone Modifications 2015

Set type: genes marked by a histone modification in a cell type, from ChIP-seq
Resource: http://genome.ucsc.edu/ENCODE/downloads.html

Genes, continued:
Kdm6b, Kdm8, Khdrbs2, Khk, Kif11, Kif17, Kif18a, Kif19a, Kif22, Kif24, Kif26a, Kif3c, Kif5a, Kif5c, Kif6, Kirrel3, Kis2, Klb, Klc3, Klc4, Klhdc7a, Klhdc8b, Klhl1, Klhl12, Klhl14,
Klhl35, Klhl40, Klhl42, Klk10, Klk8, Klrg2, Kmt5a, Kptn, Krt17, Krt18, Krt20, Krt222, Krt74, Krtcap3, Kxd1, Kyat1, L1cam, L2hgdh, L3mbtl4, Lag3, Lalba, Lama2, Lama3, Lamb3, Lamc2,
Lamc3, Laptm5, Large2, Lars2, Lax1, Lcn11, Lcn8, Lcn9, Lctl, Ldb2, Ldhd, Leap2, Lect2, Lefty1, Lepr, Leprotl1, Letm2, Letmd1, Lgals12, Lgals3, Lgals9, Lgi3, Lgi4, Lhfpl1, Lhfpl5,
Lhx2, Lhx5, Lhx6, Lhx8, Liat1, Lime1, Lims2, Lin28a, Tgs1, Lingo4, Liph, Lipn, Lix1, Lman1l, Lmbrd1, Lmf2, Lmln, Lmo2, Lmod1, Lmtk3, Lmx1a, Lncbate10, LOC100504608, LOC171588, LOC666331,
Lonrf3, Lrfn2, Lrfn3, Lrg1, Lrmda, Lrp1b, Lrrc15, Lrrc17, Lrrc20, Lrrc23, Lrrc38, Lrrc4, Lrrc45, Lrrc52, Lrrc61, Lrrc66, Lrrc7, Lrrc71, Lrrc74b, Lrrc8e, Lrrn2, Lrrn3, Lrrtm1, Lrrtm3, Lrtm2,
Lsm12, Lsm2, Ltbp2, Ltbp3, Ltbp4, Ltc4s, Lum, Luzp2, Ly6g6f, Ly6h, Ly96, Lyar, Lyl1, Lypd1, Lypd6b, Lypla2, Lyrm9, Lyset, Mab21l2, Macrod1, Madcam1, Madd, Magohb, Mal, Mall,
Mamdc4, Man1b1, Man2b2, Man2c1, Mansc4, Map10, Map1a, Map1s, Map2, Map3k4, Map3k6, Map3k7cl, Map4k1, Gck, Gckr, Mapda, Mapk12, Mapk15, Mapk8ip1, Mapk8ip2, Marchf10, Marveld1, Mast1, Mat1a, Matk,
Matn1, Matn3, Mbd4, Mbip, Lpcat4, Mboat4, Mc1r, Mc3r, Mc4r, Mc5r, Mcat, Mcc, Mccc1os, Mchr1, Mcm2, Mcoln2, Mctp1, Mcub, Meaf6, Med17, Med31, Med6, Medag, Mef2b, Mef2c,
Megf8, Meiob, Meis3, Meox1, Meox2, Mesd, Mettl1, Mettl13, Mettl26, Mettl4, Mettl5, Mfap2, Mfap3, Mfap4, Mfap5, Mfng, Mfsd2b, Mfsd6l, Mgat4a, Mgat4e, Mgat5b, Mgl2, Mgmt, Mia2, Micos13,
Mif, Milr1, Mip, Mir124a-1, Mir124a-1hg, Mir130b, Mir132, Mir138-2, Mir141, Mir148a, Mir18, Mir1904, Mir1905, Mir191, Mir1934, Mir193b, Mir194-1, Mir1960, Mir1966, Mir1983, Mir199a-2, Mir19a, Mir200c, Mir203, Mir208b,
Mir20a, Mir212, Mir214, Mir215, Mir219a-2, Mir23a, Mir3058, Mir3065, Mir3069, Mir3082, Mir3086, Mir3092, Mir3093, Mir3095, Mir32, Mir320, Mir330, Mir338, Mir34a, Mir34b, Mir375, Mir423, Mir503, Mir5114, Mir5121,
Mir5123, Mir5129, Mir677, Mir686, Mir688, Mir701, Mir721, Mir744, Mir762, Mir802, Mir9-3, Mir99b, Mirlet7e, Mirt1, Mixl1, Mknk1, Mknk2, Mks1, Mlc1, Mlf2, Mlkl, Mlph, Mlx, Mmd2, Mmp19,
Mmp21, Mmp25, Mmp8, Mms22l, Mmut, Mnmip1, Mnx1, Moap1, Mocos, Mos, Mogs, Mon1a, Morn4, Mospd2, Moxd1, Mpdu1, Mpdz, Mphosph9, Mpo, Mpzl2, Mras, Mrc2, Mrgpre, Mri1, Mrln, Mrm2,
Mroh5, Mrpl13, Mrpl21, Mrpl37, Mrpl38, Mrpl39, Mrpl43, Mrpl45, Mrpl52, Mrpl9, Mrps12, Mrps14, Mrps17, Mrps18c, Mrps22, Mrps26, Mrto4, Ms4a8a, Msh3, Msh5, Msra, Msrb2, Msto1, Msx3, Mt2,
Mtag2, Mtarc1, Mtbp, Mtcl3, Mterf4, Mtfmt, Mtfr1, Mtg2, Mthfd1, Mtnr1a, Mtrr, Mtus2, Mtx1, Mtx3, Muc1, Muc20, Mul1, Mvb12a, Mvb12b, Mvk, Myadm, Mybphl, Mycbp, Mycbpap, Myd88,
Myh1, Myh7b, Myh8, Myl6b, Mylk2, Mylk3, Mylpf, Myo16, Myo3a, Myo7a, Myog, Myom2, N4bp2l1, N4bp3, Naa10, Naalad2, Nacc1, Nadsyn1, Nagk, Naglu, Nagpa, Naif1, Nanos3, Nat10, Nat3,
Nat8f1, Nat8l, Nav2, Nav3, Ncald, Ncan, Ncaph2, Nccrp1, Nckap5, Nckipsd, Ncoa7, Ncs1, Ndc80, Ndnf, Ndor1, Ndst1, Ndufa12, Ndufa13, Ndufa3, Ndufaf1, Ndufaf6, Ndufaf7, Ndufc2, Nebl, Necab3,
Nedd1, Nedd8, Nedd9, Nefh, Neil2, Nek3, Nek4, Nelfe, Nell1, Nemp2, Nenf, Neu2, Neurod1, Neurog1, Nfasc, Nfatc2ip, Nfe2l3, Nfia, Nfkbib, Nfu1, Ngef, Ngf, Ngrn, Niban1, Nicn1,
Nif3l1, Nipal2, Nipal3, Nipsnap3a, Nipsnap3b, Nkain4, Nkx2-3, Nkx2-6, Nkx2-9, Nkx3-1, Nkx3-2, Nle1, Nlgn2, Nlgn3, Nmb, Nmbr, Nme1, Nme3, Nme6, Nme8, Nmnat2, Nmu, Nmur2, Nnmt, Noazfp,
Nod2, Nol3, Arc, Nop2, Nop56, Nop9, Notch3, Notch4, Noto, Nova2, Noxa1, Noxo1, Npas1, Npas3, Npbwr1, Npdc1, Npffr2, Nphs2, Npr1, Nprl2, Nptx1, Nptx2, Nptxr, Npw, Npy, Npy2r,
Npy4r, Nqo1, Nr0b2, Nr1h2, Nr1h3, Nr1h5, Nr2e1, Nr4a3, Nradd, Nrg1, Nrg4, Nrip2, Nrip3, Nrn1l, Nrros, Nrsn1, Nrxn1, Nsd1, Nsg2, Nsmce2, Nsmf, Nsrp1, Nsun3, Nsun4, Nt5m,
Ntf3, Ntm, Ntrk1, Ntrk2, Ntsr1, Ntsr2, Nudcd2, Nudt14, Nudt15, Nudt2, Nudt22, Nufip1, Numbl, Nup107, Nup188, Nup210, Nup42, Nup54, Nup85, Nup93, Nupr1, Nutf2, Nutf2-ps1, Nwd1, Nxf7,
Nxnl2, Nxpe2, Nxpe4, Nxph1, Nxph2, Nxph4, Nxt1, Nyap1, Oacyl, Oasl1, Obsl1, Odad2, Odad4, Ogfod3, Oit3, Ola1, Olfml2a, Olfml2b, Olr1, Omd, Onecut3, Oplah, Oprk1, Oprl1, Or10g1,
Or6s1, Orai2, Orm2, Orm3, Osgep, Osgin1, Otof, Otogl, Otor, Otub2, Otulinl, Ovca2, Ovol1, Oxct2b, Oxld1, Oxsm, Oxtr, P2rx2, P2ry6, Padi2, Padi3, Pamr1, Pantr1, Panx1, Panx2,
Panx3, Papolb, Pappa, Papss1, Paqr5, Paqr7, Pard6g, Park7, Parn, Parp11, Parp16, Pars2, Pbx4, Pcbd1, Pcdhac1, Pcdhb1, Pcdhgb1, Pcdhgb8, Pcgf6, Pclaf, Pcolce, Pcsk1, Pctp, Pcx, Pdcd2,
Pdcd6, Pde11a, Pde1a, Pde1c, Pde2a, Pde8a, Pdx1, Pdxk-ps, Pdyn, Pdzd9, Pdzrn4, Pebp1, Pecam1, Peli3, Pemt, Penk, Pet100, Pex10, Pex3, Pf4, Pfas, Pfdn5, Pfn3, Pgap3, Pgap6,
Pgbd5, Pgpep1l, Phax, Phb1, Phf11d, Phgdh, Phkg1, Phkg2, Phlda2, Phldb1, Phospho2, Phpt1, Phtf1os, Phykpl, Pias3, Pidd1, Pierce1, Pigb, Pigbos1, Pigg, Pigk, Pigt, Pigu, Pigx, Pigyl,
Pik3c2g, Pik3ca, Pik3cd, Pik3r5, Pik3r6, Pimreg, Pinc, Pinx1, Pip5kl1, Pipox, Pirt, Pithd1, Pitpnm1, Pitx2, Pitx3, Pkd2l2, Pkdrej, Pkib, Pkn3, Pla2g10, Pla2g12b, Pla2g15, Pla2g1b, Pla2g2e, Pla2g4a,
Pla2g5, Plaat1, Plaat5, Plat, Platr22, Platr26, Plaur, Plbd1, Plcd4, Plcxd2, Pld3, Plec, Plek2, Plekha3, Plekha6, Plekhb2, Plekhg6, Plekhh1, Plekhm1, Plekhm3, Plekhn1, Plekhs1, Plet1, Plgrkt, Plin5,
Plk4, Plk5, Plpp2, Plppr4, Pls1, Plscr4, Plut, Pm20d2, Pmaip1, Pmpca, Pmvk, Pnlip, Pnma1, Pnmt, Pnoc, Pnpla7, Pnpt1, Poc1a, Pola2, Pold3, Poldip2, Pole2, Poli, Poll, Polr1h,
Polr1has, Rbp4, Polr2f, Polr2g, Polr2k, Polr3d, Polrmt, Pom121l2, Pomgnt1, Pomk, Pomp, Pomt1, Pop4, Popdc3, Pou2af3, Pou2f2, Pou2f3, Ppa1, Ppan, Ppargc1a, Ppef2, Ppfia4, Ppie, Ppih, Ppil1,
Ppil4, Ppm1b, Ppm1m, Ppp1r16a, Ppp1r17, Ppp1r1c, Ppp1r35, Ppp1r36, Ppp1r36dn, Ppp1r3a, Ppp1r3g, Ppp1r42, Ppp2r1b, Ppp2r2b, Pramel12, Prdm1, Prdm8, Preb, Prelid2, Prelid3a, Prelp, Prf1, Mbp, Prg4, Prickle3,
Prima1, Prkcb, Prkcsh, Prkrip1, Prmt5, Prnd, Proc, Procr, Prok2, Prokr1, Prokr2, Prorsd1, Prpf3, Prpf31, Prr29, Prrg2, Prrt2, Prrt3, Prss27, Prxl2a, Psapl1, Psat1, Psd, Psd2, Psmb1,
Psmb10, Psmb7, Psmb8, Psmc3ip, Psmd10, Psme1, Psmg4, Pstpip1, Ptafr, Ptch2, Tep1, Ptf1a, Ptgdr, Ptgdr2, Ptger1, Ptger4, Ptges3l, Ptgir, Ptgs1, Ptgs2os, Ptk7, Ptp4a3, Ptpn18, Ptpn22, Ptpn23,
Ptprr, Ptprs, Pus1, Pus3, Pvalb, Pvt1, Pwp2, Pxmp2, Pxmp4, Pycr1, Pygl, Pyy, Qars1, Qrfp, Qrfpr, Qtgal, Rab11fip4, Rab13, Rab19, Rab34, Rab36, Rab38, Rab3b, Rab3d, Rab40b,
Rab7, Rab7b, Rabepk, Rabgap1, Rac3, Rad52, Rad54l2, Radx, Rai1, Ranbp3l, Rap1gap, Rapgef2, Rapgef4, Rapsn, Rarg, Rasal1, Rasgef1a, Rasgrf1, Rasgrf2, Rasgrp1, Rasgrp3, Rasl10a, Rasl12, Rasl2-9, Rassf1,
Rassf8, Rassf9, Raver2, Rbfa, Rbfox1, Rbm12b1, Rbm22, Rbm3os, Rbm42, Rbm44, Rbm46, Rbm6, Rbmx2, Rce1, Rcl1, Rcor2, Rd3, Pan2, Rdh5, Rdx, Recql5, Reep1, Reep6, Rem1, Rem2,
Renbp, Rerg, Resp18, Ret, Rfc5, Rfx5, Rfx8, Rgs11, Rgs19, Rhbdf2, Rhbdl2, Rhbg, Rhcg, Rhd, Rhoh, Rhot2, Ribc2, Ric3, Rimkla, Rin2, Rinl, Cck, Ripk4, Ripor3, Ripply2,
Rit2, Rln1, Rln3, Rmp24, Rnase1, Rnase12, Rnase13, Rnase6, Rnaseh1, Rnaseh2b, Rnasel, Rnf112, Rnf146, Rnf157, Rnf17, Rnf207, Rnf224, Rnf227, Rnf25, Rnf26, Rnf34, Rnf43, Rnpc3, Robo3, Rorc,
Rpap1, Rpap3, Rpf2, Rpl22l1, Rpl30, Rpl3l, Rpp25, Rpp30, Rprml, Rps19bp1, Rps23rg1, Rps4l, Rps6ka4, Rps6kb2, Rps6kc1, Rptoros, Rpusd1, Rrm2b, Rrp15, Rrp36, Rrp7a, Rsad1, Rsad2, Rsph1, Rsph14,
Rsph6a, Rsph9, Rspo4, Rtn1, Rtp4, Rubie, Rufy2, Rundc3a, Rwdd2b, S100a16, S100a3, S100b, S1pr3, Saal1, Sack1a, Sack1f, Sacs, Sall1, Sall4, Sap30bp, Sardh, Sarm1, Sars2, Satb2, Saxo4,
Sds, Sbk2, Scara5, Scarna13, Scd1, Scel, Scg3, Scg5, Scgb1c1, Scgb3a1, Scin, Scn1a, Scn2a, Scn4b, Scn7a, Scn9a, Scnn1b, Scnn1g, Sco2, Scpep1, Scpep1os, Sct, Scx, Sdc1, Sdcbp2,
Sdhaf1, Sdr39u1, Sec22c, Sec23b, Seh1l, Selenbp2, Selenoh, Selenos, Sema3b, Sema4a, Sema4f, Sema6b, Senp2, Septin1, Septin12, Septin9, Sergef, Serhl, Serinc4, Serp2, Serpina10, Serpina3i, Serpina3n, Serpinb6b, Serpinb9,
Serpine1, Sertad4b, Sestd1, Setd6, Sf3b5, Sf3b6, Sfmbt1, Sfmbt2, Sfrp2, Sfrp5, Sft2d3, Sftpa1, Sfxn2, Sgcg, Sgo1, Spp1, Sgpp2, Sgsh, Sgsm1, Sh2b2, Sh2d3c, Sh2d4a, Sh2d5, Sh3bgr, Sh3bgrl3,
Sh3tc1, Sh3tc2, Sh3yl1, Shank2, Shc2, Shc3, Shc4, Shd, Shf, Shisa3, Shisa4, Shisa9, Shisal1, Shisal2b, Shox2, Shq1, Shroom1, Shtn1, Sidt1, Sim2, Sipa1l2, Sipa1l3, Sirt2, Sirt6, Six3,
Six3os1, Six6, Skap2, Skic3, Slain1, Slamf1, Slamf6, Slamf8, Slamf9, Slc10a3, Slc10a4, Slc10a6, Slc11a1, Slc12a5, Slc13a5, Slc15a3, Slc16a11, Slc16a14, Slc16a3, Slc16a4, Slc17a4, Slc17a9, Slc19a3, Slc1a3, Slc1a6,
Slc1a7, Slc22a15, Slc22a17, Slc22a4, Slc22a8, Slc23a2, Slc24a5, Slc25a26, Slc25a30, Slc25a34, Slc25a45, Slc25a47, Slc25a48, Slc26a11, Slc26a5, Slc27a2, Slc27a6, Slc28a1, Slc29a1, Slc29a3, Slc2a5, Slc2a6, Slc2a8, Slc30a10, Slc30a6,
Slc32a1, Slc35c1, Slc35d3, Slc35e4, Slc35f2, Slc35h1, Slc36a1os, Slc37a2, Nat2, Slc38a11, Sat2, Slc38a3, Slc38a4, Slc38a6, Slc39a1, Slc39a11, Slc39a8, Slc41a2, Slc44a3, Slc45a2, Slc46a1, Slc46a2, Slc47a1, Slc49a3, Slc4a10,
Slc4a8, Slc51a, Slc52a3, Slc5a11, Slc5a5, Slc5a8, Slc61a1, Slc66a1, Slc66a2, Slc67a1, Slc67a2, Slc6a13, Slc6a14, Slc6a2, Slc6a20a, Slc6a3, Slc6a4, Slc6a9, Slc7a10, Slc7a2, Slc7a4, Slc7a8, Slc8a1, Slc9a3, Slc9a8,
Slc9a9, Slc9b1, Slc9b2, Slco4c1, Slco5a1, Slf1, Slfn10, Slfn14, Slfn8, Slfn9, Slitrk1, Slitrk3, Slx9, Smad9, Smc1b, Smco2, Smim13, Smim22, Smim3, Smim33, Smim43, Smoc2, Smpd4, Smpdl3a, Smpdl3b,
Smug1, Smyd5, Snai3, Snapc2, Snapc5, Sncb, Sncg, Snf8, Snhg1, Snhg11, Snhg17, Snora17, Snora31, Snora33, Snora44, Snora52, Snora61, Snora81, Snord100, Snord104, Snord110, Snord1b, Snord1c, Snord33, Snord38a,
Snord45b, Snord85, Snord88a, Snord88c, Snord89, Snord96a, Snrnp200, Snrpa, Snrpc, Snta1, Sntb1, Snx1, Snx20, Snx25, Snx29, Snx31, Soat2, Sod3, Sorbs2, Sorbs3, Sord, Xdh, Sostdc1, Sowaha, Sowahb, Sox1,
Sox14, Sox21, Sox8, Spa17, Spaca9, Spag1, Spag16, Spag17, Spag4, Spag6, Spag8, Spata13, Spata18, Spata4, Spats1, Specc1, Spef1, Spef1l, Spef2, Spg11, Spg7, Spink2, Spink4, Spint1, Spire1,
Spire2, Spmap2l, Spmip11, Spmip5, Spns3, Spock1, Spock2, Spon2, Sppl2b, Spr, Spred3, Spryd3, Spsb4, Spta1, Sptbn4, Sptlc1, Sqle, Srbd1, Srd5a2, Srd5a3, Srm, Srms, Srp9, Srpra, Srpx2,
Srrm4os, Srxn1, Ssh3, Sspo, St3gal3, St6gal2, St6galnac2, St6galnac6, St7, Stab2, Stac2, Stag3, Stambp, Stap2, Stard10, Stc1, Stil, Sting1, Stk32b, Stk33, Stk36, Stkld1, Stmn1-rs1, Stmnd1, Stoml2,
Ston1, Ston2, Stox2, Stpg2, Stpg4, STRA13, Strada, Strip2, Strn4, Stx6, Stxbp2, Stxbp5l, Sucnr1, Sulf1, Sult2b1, Sumf1, Sumf2, Supv3l1, Surf6, Susd1, Susd2, Susd4, Suv39h2, Sv2a, Sv2b,
Svep1, Svop, Svopl, Sybu, Syce2, Syn2, Syna, Sync, Syne3, Syne4, Syngr3, Synj2bp, Synpo2l, Sypl2, Syt1, Syt15, Syt17, Syt2, Syt4, Sytl2, T2, Tac4, Tacc2, Tada2a, Taf11,
Taf1b, Tafa2, Tafa3, Tafa4, Tagln3, Tal2, Taldo1, Tap1, Tapbpl, Tas2r126, Tbata, Tbc1d19, Tbc1d30, Tbc1d32, Tbc1d9, Tbl3, Tbrg3, Tbx21, Tbx3os1, Tbx6, Tcaf2, Tcam1, Tcf15, Tcf19, Tcf20,
Tcf7, Tcim, Tcof1, Tctn2, Tctn3, Tdrd1, Tdrd5, Tdrkh, Tead2, Tecpr2, Tedc2, Tek, Tekt1, Tekt2, Tekt3, Tekt4, Tektl1, Telo2, Terb1, Tert, Tesk2, Tesmin, Tex14, Tex22, Tex26,
Tex264, Tex38, Tex54, Tfap2e, Tfb1m, Tfcp2l1, Tfdp1, Tfip11, Tfpi, Tfpi2, Tfpt, Tfr2, Tgfb2, Tgfbi, Tgm1, Tgm5, Tha1, Thada, Thap7, Thbs3, Them4, Them5, Them6, Thnsl1, Thoc5,
Thsd1, Thsd4, Thy1, Tiam1, Ticam2, Ticrr, Tigd4, Timm10b, Timp4, Tlcd2, Tlcd4, Tle6, Tll2, Tlr3, Tlr4, Tlr5, Tlx3, Tm2d3, Tm6sf2, Tm7sf2, Tma7, Tmc3, Tmc6, Tmco1, Tmco6,
Tmed1, Tmed8, Tmem116, Tmem119, Tmem121, Tmem125, Tmem126a, Tmem130, Tmem132b, Tmem132cos, Tmem140, Tmem145, Tmem147, Tmem151a, Tmem154, Tmem160, Tmem163, Tmem167, Tmem176a, Tmem176b, Tmem182, Tmem185b, Tmem19, Tmem200a, Tmem203,
Tmem208, Tmem216, Tmem220, Tmem221, Tmem230, Tmem232, Tmem234, Tmem235, Tmem238, Tmem252, Tmem255a, Tmem258, Tmem26, Tmem270, Tmem273, Tmem35a, Tmem35b, Tmem37, Tmem40, Tmem41a, Tmem43, Tmem52, Tmem54, Tmem62, Tmem63c,
Tmem68, Tmem71, Tmem72, Tmem74b, Tmem79, Tmem82, Tmem88, Tmem89, Tmem8b, Tmem91, Tmem95, Tmppe, Tmprss5, Tmtc4, Tmub1, Tnfaip6, Tnfrsf11a, Tnfrsf13c, Tnfrsf14, Tnfrsf18, Tnfrsf25, Tnfsf10, Tnfsf15, Tnfsf4, Tnfsf8,
Tnfsf9, Tnn, Toe1, Tom1l1, Tomm20l, Tomm40l, Tor4a, Tpbgl, Tpd52l2, Tph1, Tprkb, Trabd2b, Tradd, Traf3ip2, Traf7, Traip, Tram1l1, Trank1, Trappc12, Trappc2l, Trappc6a, Trappc9, Treml2, Trim15, Trim2,
Trim21, Trim30d, Trim36, Trim54, Trim58, Trip13, Trmt44, Trmt5, Trmt6, Trmt61a, Trnau1ap, Trp53bp1, Trp53rkb, Trp63, Trpa1, Trpc4, Trpc6, Trpm2, Trpm3, Trpm5, Trpm6, Trpt1, Tsen2, Tshr, Tshz1,
Tspan11, Tspan31, Tspan8, Tspyl3, Tsr3, Tssc4, Ttk, Ttc13, Ttc21b, Ttc27, Ttc29, Ttc38, Ttc4, Tti1, Ttll10, Ttll6, Ttr, Ttyh1, Ttyh3, Tuba1a, Tuba8, Tubb2a, Tubg2, Tubgcp2, Tufm,
Tuft1, Tut1, Twnk, Txlnb, Tyro3, Tyw1, Tyw3, Ubash3b, Ube2u, Ube4a, Ubxn8, Uchl3, Uck1, Ucp1, Ucp3, Ufsp2, Ugt1a7c, Uhrf1, Umps, Unc13a, Unc13d, Unc45a, Unc79, Unc80, Upk1b,
Upk2, Upp1, Uqcrq, Urb1, Urb2, Ushbp1, Usp4, Usp44, Usp49, Utp20, Utp6, Vamp8, Vars2, Vax1, Vax2, Vcam1, Vdr, Vegfd, Vgll2, Vgll3, Vipr1, Vit, Vkorc1, Vma12, Vnn1,
Vps18, Vps28, Vps53, Vrk1, Vrk2, Vrk3, Vsig2, Vstm2a, Vstm2l, Vtcn1, Vwa2, Vwa3a, Vwa7, Vwf, Washc1, Washc5, Wbp2nl, Wdr11, Wdr17, Wdr19, Wdr31, Wdr4, Wdr54, Wdr6, Wdr7,
Wdr72, Wdr73, Wdr86, Wdr90, Wdr93, Wfdc1, Wfdc6a, Wif1, Wipf2, Wnk2, Wnt1, Wnt10b, Wnt2b, Wnt7a, Wnt8a, Wnt9b, Wt1, Xab2, Xaf1, Xirp2, Xkr7, Xrcc4, Xrcc5, Xylb, Yeats4,
Yif1a, Yipf1, Ypel3, Zbp1, Zbtb12, Zbtb16, Zbtb17, Zbtb20, Zbtb3, Zbtb49, Zbtb6, Zbtb8b, Zc3h12a, Zc3h12d, Zc3h3, Zc3hav1l, Zcchc12, Zcchc18, Zdhhc12, Zdhhc23, Zdhhc24, Zdhhc3, Zeb2, Zeb2os, Zfand2b,
Zfhx4, Zfp1, Zfp108, Zfp119b, Zfp133-ps, Zfp14, Zfp202, Zfp213, Zfp235, Zfp239, Zfp248, Pex1, Zfp316, Zfp324, Zfp354a, Zfp369, Zfp428, Zfp429, Zfp454, Zfp457, Zfp458, Zfp473, Zfp474, Zfp503, Zfp511,
Zfp512, Zfp512b, Zfp566, Zfp568, Zfp572, Zfp579, Zfp583, Zfp59, Zfp593, Zfp595, Zfp607a, Zfp612, Zfp646, Zfp647, Zfp65, Zfp653, Zfp692, Zfp710, Zfp758, Zfp759, Zfp764l1, Zfp781a, Zfp783, Zfp786, Zfp811,
Zfp819, Zfp85os, Zfp872, Zfp874a, Zfp9, Zfp92, Zfp933, Zfp944, Zfp947, Zfp948, Zfp953, Zfp961, Zfp963, Zfp974, Zic1, Zmynd10, Zmynd19, Zpbp, Zpbp2, Zpr1, Zscan22, Zswim2, Zyg11a
